GEMIN4
Homo sapiens, Harmonizome dataset Pathway Commons Protein-Protein Interactions

gem (nuclear organelle) associated protein 4. The product of this gene is part of a large complex localized to the cytoplasm, nucleoli, and to discrete nuclear bodies called Gemini bodies (gems). The complex functions in spliceosomal snRNP assembly in the cytoplasm, and regenerates spliceosomes required for pre-mRNA splicing in the nucleus. The encoded protein directly interacts with a DEAD box protein and several spliceosome core proteins. Alternatively spliced transcript variants have been described, but their biological validity has not been determined. [provided by RefSeq, Jul 2008] (NCBI Entrez Gene Database, 50628)

Link: http://www.ncbi.nlm.nih.gov/gene/50628
Set type: interacting protein
Association: protein-protein associations from low-throughput or high-throughput protein-protein interaction data
Measurement: association by data aggregation

Genes (1348):
AAAS, AAK1, ABCD3, ABCF1, ABCF3, ACACA, ACIN1, ACOX1, ACTB, ACTL6A, ACTN4, ACTR1A, ACTR2, ADNP, AFG2A, AFG2B, AFG3L2, AGO1, AGO2, AGPS, AHNAK, AIFM1, AIMP1, AIMP2, AKAP8,
AKAP8L, ALB, ALDH3A2, ALDOA, ALYREF, ANAPC1, ANAPC2, ANAPC7, ANGPT2, ANKAR, ANKHD1, ANKRD13A, ANKRD17, ANLN, ANP32A, ANXA1, ANXA11, ANXA2, ANXA7, AP1B1, AP2A1, AP2B1, AP2M1, AP3B1, APBB1IP,
API5, APOB, AQR, ARAP1, ARCN1, ARF4, ARF5, ARFGEF2, ARFIP1, ARG1, ARGLU1, ARHGEF1, ARHGEF2, ARID1A, ASAH1, ASPH, ATAD2, ATAD3B, ATG2B, ATG3, ATG4B, ATG7, ATM, ATP1A1, ATP2A2,
ATP2A3, ATP5F1A, ATP5F1B, ATP5F1C, ATP6V1G2, ATR, ATRX, AUP1, AURKA, AURKB, AZI2, BABAM1, BAG2, BARD1, BAZ1A, BAZ1B, BCAP31, BCAS2, BCL7C, BCLAF1, BDH1, BID, BLM, BMI1, BMP2K,
BOLA2, BPNT1, BRD2, BRD4, BRD7, BRD8, BRF2, BRIX1, BTAF1, BUB1, BUB1B, BUB3, BZW1, BZW2, C1QBP, CAB39, CAD, CALB1, CALCOCO2, CALM1, CALR, CALU, CAMK1D, CAMK2D, CAMK2G,
CAMKK2, CAND1, CAPG, CAPRIN1, CAPZA1, CARD10, CAT, CAVIN1, CCDC180, CCDC47, CCNB1, CCNT1, CCT2, CCT3, CCT4, CCT5, CCT6A, CCT7, CCT8, CDC16, CDC20, CDC23, CDC27, CDC5L, CDC73,
CDIPT, CDK1, CDK12, CDK3, CDK4, CDK9, CDKN2AIP, CEBPZ, CEP170, CEP290, CHD1L, CHD3, CHD4, CHD7, CHD8, CHEK1, CHERP, CHLSN, CHMP2A, CKAP4, CKAP5, CKB, CKM, CKMT1A, CLASP1,
CLINT1, CLN3, CLNS1A, CLP1, CLPB, CLTC, CMSS1, CNOT1, CNOT10, CNOT12, CNOT3, CNTNAP2, COPA, COPB1, COPB2, COPE, COPG1, COPG2, COPS2, COPS3, COPS4, COPS5, COPS6, COPS8, COX15,
CPLX1, CPNE3, CPSF1, CPSF2, CPSF3, CPSF4, CPSF7, CPT1A, CRISPLD2, CSE1L, CSK, CSNK2A1, CSTF3, CTNNA1, CTNND1, CTTN, CUL1, CUL4A, CWC15, CYC1, DARS1, DCAF1, DCAF8, DCD, DCTN1,
DCTN2, DDA1, DDAH1, DDB1, DDOST, DDR1, DDX1, DDX17, DDX18, DDX19A, DDX19B, DDX20, DDX21, DDX23, DDX27, DDX28, DDX39A, DDX39B, DDX3X, DDX41, DDX42, DDX46, DDX47, DDX5, DDX50,
DDX6, DEPDC7, DHCR7, DHX15, DHX30, DHX36, DHX8, DHX9, DIAPH1, DIAPH3, DICER1, DIDO1, DIMT1, DKC1, DLAT, DLST, DLX4, DMAP1, DMPK, DNAJA1, DNAJA2, DNAJA3, DNAJB11, DNAJB2, DNAJB6,
DNAJC13, DNM1, DNM1L, DNM2, DNTTIP2, DOCK1, DOCK2, DOCK5, DOCK8, DPF2, DPYSL2, DRC4, DRG1, DSC1, DSG1, DSP, DTD1, DTYMK, DYNC1H1, DYNC1I2, DYNC1LI1, DYNC1LI2, DYNLL1, E2F1, EBNA1BP2,
ECH1, ECPAS, ECT2, EDC4, EEF1A1, EEF1D, EEF1G, EEF2, EEFSEC, EFTUD2, EGFR, EHD1, EHD4, EHMT1, EIF2B4, EIF2D, EIF2S1, EIF2S2, EIF2S3, EIF3A, EIF3B, EIF3C, EIF3D, EIF3E, EIF3G,
EIF3H, EIF3I, EIF3L, EIF4A1, EIF4A2, EIF4A3, EIF4G1, EIF4G2, EIF5A, EIF5B, ELAVL1, ELF2, ELP1, EMD, EME1, ENAH, ENO1, ENO3, EPB41L3, EPPK1, EPRS1, EPS8L2, ERAL1, ERC2, ERCC1,
ERCC4, ERCC6L, ERH, ERLIN2, ESYT2, ETF1, ETV5, ETV6, EWSR1, EXOC1, EXOC2, EXOC3, EXOC4, EXOC5, EXOC7, EXOSC10, EXOSC6, EZR, FAF1, FAM120A, FANCD2, FANCI, FAR1, FARS2, FASN,
FBL, FBXL13, FBXO2, FBXO22, FEN1, FER, FERMT1, FH, FHOD1, FIBP, FIP1L1, FKBP10, FLAD1, FLG2, FLII, FLNA, FLNB, FLNC, FMR1, FSCN1, FUBP1, FUS, FXR1, FXR2, FYCO1,
FYTTD1, G3BP2, GABARAP, GAK, GANAB, GAPDH, GAR1, GATAD2A, GATAD2B, GCFC2, GCN1, GDI1, GDI2, GEMIN2, GEMIN5, GEMIN6, GEMIN7, GEMIN8, GIGYF2, GIPC1, GLYR1, GMPS, GNA14, GNAI1, GNAS,
GNB3, GNL3, GOLGB1, GPC4, GPRC5A, GPS1, GPS2, GRB10, GRK5, GRWD1, GSDME, GSK3A, GSK3B, GSN, GSPT1, GSTM1, GTF2I, GTF3C1, GTF3C2, GTF3C3, GTF3C4, GTF3C5, GTPBP1, GTPBP4, GUK1,
GULP1, GYS1, H1-10, H2AC4, H3C2, H4C6, HACD3, HADHA, HADHB, HAUS7, HBA2, HBS1L, HDAC1, HDAC11, HDAC2, HDAC6, HDLBP, HEATR1, HELLS, HERC5, HHIP, HIC2, HIP1R, HIRA, HIRIP3,
HJURP, HLTF, HMGB1, HNRNPA0, HNRNPA1, HNRNPA2B1, HNRNPA3, HNRNPAB, HNRNPC, HNRNPD, HNRNPF, HNRNPH1, HNRNPH2, HNRNPH3, HNRNPK, HNRNPL, HNRNPM, HNRNPR, HNRNPU, HRNR, HSD17B12, HSD17B4, HSP90AA1, HSP90AB1, HSP90B1,
HSPA12A, HSPA1B, HSPA4, HSPA5, HSPA6, HSPA8, HSPA9, HSPB1, HSPD1, HSPH1, HTATSF1, HUWE1, IARS1, IDS, IGF2BP1, IGF2BP3, IGHG1, IK, IKBKE, IKZF1, ILF2, ILF3, ILK, IMMT, INTS1,
INTS12, INTS13, INTS3, INTS6, INTS8, IPO5, IPO7, IPO9, IQCB1, IQGAP1, IQGAP3, IRAK1, ITGA11, ITPK1, JUP, KANSL1, KARS1, KDM1A, KHDRBS1, KHSRP, KIF11, KIF21A, KIF27, KIF2C, KIF4A,
KIFBP, KMT2D, KNL1, KPNA1, KPNA2, KPNB1, KRR1, KRT1, KRT10, KRT13, KRT14, KRT15, KRT16, KRT17, KRT18, KRT19, KRT2, KRT3, KRT4, KRT5, KRT6A, KRT6B, KRT7, KRT77, KRT78,
KRT8, KRT80, KRT84, KRT9, KTI12, KTN1, LAMB2, LARP1, LARP4B, LARS1, LAS1L, LDHAL6A, LDLRAP1, LENG9, LGALS1, LGALS3, LGALS3BP, LGSN, LIMA1, LIMS1, LIN28B, LMNA, LMO7, LOX, LPCAT2,
LRRC1, LRRC40, LRRC47, LRRC59, LRWD1, LSM11, LSM3, LTN1, LUC7L2, LYAR, LYZ, MACF1, MAD1L1, MAG, MAGED2, MAGEE2, MAIP1, MAP1B, MAP2K2, MAP2K3, MAP2K4, MAP2K7, MAP3K1, MAP3K11, MAP7,
MAPK14, MAPK8, MAPRE1, MARK2, MARK3, MARK4, MARS1, MATR3, MBD3, MCCC2, MCF2L, MCM3, MDH1, MDN1, MED12, MED12L, MED16, MED4, MELK, METTL13, MIB1, MLEC, MLF2, MLH1, MLKL,
MORC4, MORF4L1, MORF4L2, MOV10, MPP2, MRE11, MRPL16, MRPS15, MRPS16, MRPS22, MRPS23, MRPS27, MRPS5, MSH2, MSH6, MSR1, MTA2, MTA3, MTREX, MUS81, MVP, MYBBP1A, MYC, MYCBP2, MYH11,
MYH9, MYL6, MYO15B, MYO1C, NACC1, NAP1L1, NAT10, NBN, NCAPD2, NCAPG, NCAPH, NCOR1, NCOR2, NDC80, NDUFA10, NEFM, NELFB, NELFCD, NF1, NFIC, NFKB2, NFKBIL1, NIBAN2, NIPBL, NOLC1,
NONO, NOP2, NOP56, NPEPPS, NPM1, NQO2, NR2C2, NR2F2, NR2F6, NRF1, NRG1, NSF, NSUN2, NSUN5, NUAK1, NUCLEOLIN, NUDC, NUDT21, NUDT3, NUF2, NUMA1, NUP107, NUP133, NUP153, NUP155,
NUP160, NUP188, NUP205, NUP210, NUP214, NUP35, NUP37, NUP42, NUP43, NUP50, NUP54, NUP58, NUP62, NUP85, NUP88, NUP93, NUP98, OBI1, OLA1, ORC2, ORC3, OXCT1, OXSR1, PABPC1, PABPC3,
PABPC4, PABPN1, PAFAH1B1, PAGR1, PAK1, PAK1IP1, PAK4, PARP1, PARP4, PARVA, PARVB, PAXBP1, PAXIP1, PBRM1, PCBP1, PCBP2, PCF11, PCNT, PCP4, PCP4L1, PDCD11, PDCD6IP, PDIA4, PDLIM7, PDPK1,
PEA15, PEBP1, PELO, PELP1, PES1, PFDN2, PFKM, PFKP, PGAM1, PGD, PGK1, PHB1, PHB2, PHF5A, PHGDH, PHIP, PIAS3, PICALM, PIGK, PIK3R4, PIM1, PKM, PKN1, PKN2, PKP3,
PLEC, PLK1, PLRG1, PML, PNKP, PNN, POGZ, POLD1, POLE, POLR1A, POLR1C, POLR2A, POLR2B, POLR2E, POLR3D, POLR3E, POM121, PPAN, PPFIA1, PPIA, PPL, PPM1D, PPP1CA, PPP2R1A, PPP2R1B,
PPP3R1, PPP4C, PPP4R2, PPP6R1, PPP6R3, PRCC, PRDX1, PRKAA1, PRKAA2, PRKAB1, PRKAB2, PRKACA, PRKAG1, PRKAG2, PRKCA, PRKCD, PRKCSH, PRKDC, PRMT1, PRMT5, PRP4K, PRPF19, PRPF3, PRPF40A, PRPF6,
PRPF8, PSMA1, PSMA2, PSMA3, PSMA4, PSMA5, PSMA6, PSMA7, PSMB1, PSMB2, PSMB3, PSMB4, PSMB5, PSMB6, PSMB7, PSMC1, PSMC2, PSMC3, PSMC4, PSMC5, PSMC6, PSMD1, PSMD11, PSMD12, PSMD13,
PSMD2, PSMD3, PSMD4, PSMD6, PSME3, PSTPIP2, PTBP1, PTBP2, PTBP3, PTCD3, PTK2B, PTP4A3, PTPN11, PUF60, PUM1, PUM2, PURA, PWP1, QARS, QDPR, RAB14, RAB1A, RAB35, RAB3C, RACGAP1,
RACK1, RAD18, RAD21, RAD50, RAE1, RALY, RAN, RANBP2, RANGAP1, RARS1, RAVER1, RB1, RBBP4, RBBP5, RBBP7, RBM10, RBM12B-AS1, RBM14, RBM15, RBM17, RBM22, RBM28, RBM34, RBM39, RBM4,
RBM45, RBM7, RBMX, RBMXL2, RCN1, RCN2, RCOR1, RCOR2, RFC2, RFC3, RFC4, RFC5, RFX1, RFX5, RIF1, RING1, RIOK1, RIPK2, RNF130, RNF149, RNF17, RNF2, RNF32-DT, RNH1, RNPS1,
ROCK2, RPA1, RPA2, RPA3, RPL10, RPL10A, RPL11, RPL12, RPL13, RPL13A, RPL14, RPL15, RPL17, RPL18, RPL18A, RPL19, RPL21, RPL22, RPL23, RPL23A, RPL24, RPL26, RPL27, RPL27A, RPL28,
RPL29, RPL3, RPL30, RPL31, RPL35, RPL35A, RPL36, RPL37A, RPL38, RPL4, RPL5, RPL6, RPL7, RPL7A, RPL8, RPLP0, RPLP1, RPN1, RPN2, RPS10, RPS11, RPS12, RPS13, RPS14, RPS15A,
RPS16, RPS18, RPS19, RPS2, RPS20, RPS21, RPS23, RPS24, RPS25, RPS26, RPS27, RPS27L, RPS28, RPS29, RPS3, RPS3A, RPS4X, RPS5, RPS6, RPS6KA1, RPS6KA3, RPS6KA4, RPS6KA6, RPS6KB2, RPS7,
RPS8, RPS9, RPSA, RRBP1, RRP12, RSL1D1, RTCB, RUNX1, RUVBL1, RUVBL2, RXRB, S100A8, S100A9, SART1, SART3, SCAF8, SCRIB, SCYL2, SEC16A, SEC23A, SEC23B, SEC24C, SEC31B, SEC61A2, SEH1L,
SENP3, SEPSECS, SEPTIN7, SEPTIN9, SERBP1, SERPINH1, SETX, SF3A1, SF3A2, SF3A3, SF3B1, SF3B2, SF3B3, SF3B4, SFI1, SFPQ, SFXN4, SGPL1, SH3BGRL2, SHC1, SHOC2, SHROOM3, SIGMAR1, SIK2, SIK3,
SIN3A, SIRT7, SKP1, SLC25A1, SLC25A10, SLC25A11, SLC25A13, SLC25A22, SLC25A3, SLC25A42, SLC25A5, SLC25A6, SLC4A5, SLC5A3, SLIRP, SLX1B, SLX4, SLX4IP, SMARCA2, SMARCA5, SMARCAD1, SMARCB1, SMARCC1, SMARCC2, SMARCD1,
SMARCE1, SMC1A, SMC2, SMC3, SMC4, SMCHD1, SMN2, SNAPC4, SND1, SNRNP200, SNRNP40, SNRNP70, SNRPA, SNRPA1, SNRPB, SNRPB2, SNRPD1, SNRPD2, SNRPD3, SNRPE, SNRPF, SNRPG, SNRPN, SNUPN, SNW1,
SNX12, SNX2, SON, SPATA24, SPEN, SPR, SPRY1, SPTAN1, SPTBN1, SQOR, SQSTM1, SREK1, SRP14, SRP19, SRP54, SRP68, SRP72, SRP9, SRPK1, SRRM1, SRRM2, SRRT, SRSF1, SRSF10, SRSF11,
SRSF2, SRSF3, SRSF4, SRSF5, SRSF6, SRSF7, SSB, SSUH2, STAB1, STAG1, STAG2, STAT3, STAU1, STK10, STK24, STK3, STK4, STOML2, STRAP, STXBP1, STXBP2, STXBP3, SUB1, SUGT1, SUMO1,
SUMO2, SUPT16H, SUPV3L1, SURF4, SVOPL, SYK, SYMPK, SYN2, SYNCRIP, SYNE1, SYNE2, TAB1, TAB3, TAF1, TAF12, TAF15, TAF5L, TAF9, TANC2, TANK, TAOK1, TARDBP, TBK1, TBKBP1, TBL1XR1,
TBL2, TCP1, TELO2, TEX10, TFG, TFIP11, TGM3, TGS1, THAP1, THBS1, THOC1, THOC2, THRAP3, TIAL1, TIMM17B, TLN1, TLN2, TMED10, TMED2, TMED9, TMOD3, TMPO, TNFAIP2, TNIK, TNK1,
TNK2, TNPO1, TOP1, TOX4, TP53BP1, TPI1, TPR, TPX2, TRAP1, TRIM21, TRIM28, TRIP12, TRIP13, TRMT1L, TRRAP, TRUB1, TSC22D1, TSG101, TTC27, TTF2, TTK, TUBA1A, TUBA1B, TUBA1C, TUBA3E,
TUBA4A, TUBA4B, TUBB, TUBB1, TUBB2A, TUBB3, TUBB4B, TUBB6, TUBB8, TUBG1, TUBGCP2, TUBGCP3, TUBGCP4, TUFM, TULP3, TWF1, TWF2, U2AF1, U2AF2, U2SURP, UBA5, UBA52, UBC, UBE2K, UBE2M,
UBE2N, UBE2Q1, UBE2S, UBE2V1, UBE3B, UBL4A, UBN1, UBR5, UCHL1, UCHL5, ULK3, UMPS, UNC45A, UNG, UPF1, UPF2, UQCRC2, USO1, USP10, USP24, USP39, USP48, UTP14A, UTP18, UTP4,
UTP6, VAMP2, VASP, VCP, VDAC2, VIM, VPS33A, VPS33B, VPS36, VPS51, VRK1, WAPL, WDR18, WDR33, WDR36, WDR5, WDR74, WDR77, WIZ, WRAP73, WRNIP1, XAB2, XPO1, XPO5, XPO6,
XPOT, XRCC6, XRN2, YBEY, YBX1, YBX2, YBX3, YEATS4, YLPM1, YTHDC2, YWHAB, YWHAE, YWHAG, YWHAQ, YWHAZ, YY1, ZBTB7C, ZC3HAV1, ZC3HC1, ZFR, ZMYM2, ZNF326, ZNF638
